GO term: P-type potassium:proton transporter activity
Species: Xenopus laevis
Database: Gene Ontology annotations
Description: Enables the transfer of a solute or solutes from one side of a membrane to the other according to the reaction: ATP + H2O + H+(in) + K+(out) = ADP + phosphate + H+(out) + K+(in).
Identifier: GO:0008900
Synonyms: hydrogen/potassium-exchanging ATPase activity; hydrogen:potassium exchanging ATPase activity; hydrogen:potassium-exchanging ATPase activity
Parent terms: is a P-type proton-exporting transporter activity; is a P-type potassium transmembrane transporter activity
Aspect: molecular function
Evidence codes: IEA electronic annotation

Genes annotated directly (3):
- atp4a.S (ATPase H+/K+ transporting subunit alpha S homeolog): enables, IEA
- atp12a.S (ATPase, H+/K+ transporting, nongastric, alpha polypeptide S homeolog): enables, IEA
- atp12a.L (ATPase, H+/K+ transporting, nongastric, alpha polypeptide L homeolog): enables, IEA
